# respiratory chain complex IV

Organism: Dictyostelium discoideum
Source: Gene Ontology annotations
Aspect: cellular component
Evidence codes: IBA biological aspect of ancestor; IEA electronic annotation; ISS sequence or structural similarity

A part of the respiratory chain, containing the 13 polypeptide subunits of cytochrome c oxidase, including cytochrome a and cytochrome a3. Catalyzes the oxidation of reduced cytochrome c by dioxygen (O2).

Genes annotated directly (4):
- cox1/2: part of, IEA; IBA
- cxeA (cytochrome c oxidase subunit V): part of, IEA; IBA
- DDB_G0269220 (cytochrome c oxidase subunit VIb): part of, ISS
- DDB_G0284693 (hypothetical protein): part of, IEA

Identifier: GO:0045277
Synonyms: cytochrome c oxidase complex
Parent terms: is a cytochrome complex; is a respiratory chain complex; is a transmembrane transporter complex; is a oxidoreductase complex
